Organism: Rattus norvegicus
Source: miRDB v6.0
Method: targets predicted by MirTarget, scored from 50 to 100; a score above 80 is most likely real

Predicted targets, score 80 to 90 (65):
- Aar2 (AAR2 splicing factor)
- Adra2a (adrenoceptor alpha 2A)
- Arpc5 (actin related protein 2/3 complex, subunit 5)
- Astn1 (astrotactin 1)
- Atic (5-aminoimidazole-4-carboxamide ribonucleotide formyltransferase/IMP cyclohydrolase)
- Atl1 (atlastin GTPase 1)
- Bbc3 (Bcl-2 binding component 3)
- C3h9orf78 (similar to human chromosome 9 open reading frame 78)
- Cdk12 (cyclin-dependent kinase 12)
- Cops7b (COP9 signalosome subunit 7B)
- Cryaa (crystallin, alpha A)
- Dnaaf8 (dynein axonemal assembly factor 8)
- Dnaja2 (DnaJ heat shock protein family (Hsp40) member A2)
- Elmod2 (ELMO domain containing 2)
- Emp2 (epithelial membrane protein 2)
- Fam222b (family with sequence similarity 222, member B)
- Fxyd6 (FXYD domain-containing ion transport regulator 6)
- Gmcl1 (germ cell-less 1, spermatogenesis associated)
- Gmfb (glia maturation factor, beta)
- Gpr61 (G protein-coupled receptor 61)
- Hdgf (heparin binding growth factor)
- Hey2 (hes-related family bHLH transcription factor with YRPW motif 2)
- Hic2 (HIC ZBTB transcriptional repressor 2)
- Hipk2 (homeodomain interacting protein kinase 2)
- Inpp5d (inositol polyphosphate-5-phosphatase D)
- Itpa (inosine triphosphatase)
- Kcna7 (potassium voltage-gated channel subfamily A member 7)
- Kera (keratocan)
- Kics2 (KICSTOR subunit 2)
- Klhl21 (kelch-like family member 21)
- Lrch1 (leucine rich repeats and calponin homology domain containing 1)
- Mien1 (migration and invasion enhancer 1)
- Mturn (maturin, neural progenitor differentiation regulator homolog)
- Nceh1 (neutral cholesterol ester hydrolase 1)
- Necap1 (NECAP endocytosis associated 1)
- Olfm3 (olfactomedin 3)
- Pabpn1 (poly(A) binding protein, nuclear 1)
- Phyhipl (phytanoyl-CoA 2-hydroxylase interacting protein-like)
- Plppr4 (phospholipid phosphatase related 4)
- Pnma2 (PNMA family member 2)
- Pogk (pogo transposable element derived with KRAB domain)
- Ppat (phosphoribosyl pyrophosphate amidotransferase)
- Prdm1 (PR/SET domain 1)
- Ptpre (protein tyrosine phosphatase, receptor type, E)
- Rab31 (RAB31, member RAS oncogene family)
- Rad21 (RAD21 cohesin complex component)
- Selenow (selenoprotein W)
- Serinc5 (serine incorporator 5)
- Sez6 (seizure related 6 homolog)
- Sh3bp4 (SH3-domain binding protein 4)
- Siae (sialic acid acetylesterase)
- Slc41a1 (solute carrier family 41 member 1)
- Slc66a3 (solute carrier family 66 member 3)
- Stard4 (StAR-related lipid transfer domain containing 4)
- Taf2 (TATA-box binding protein associated factor 2)
- Tbl1xr1 (TBL1X/Y related 1)
- Trim2 (tripartite motif-containing 2)
- Tsg101 (tumor susceptibility 101)
- Unc79 (unc-79 subunit of NALCN channel complex)
- Utrn (utrophin)
- Wee1 (WEE1 G2 checkpoint kinase)
- Ythdf1 (YTH N6-methyladenosine RNA binding protein F1)
- Zfp352 (zinc finger protein 352)
- Zfp641 (zinc finger protein 641)
- Zfp91 (zinc finger protein 91)

Predicted targets, score 90 to 100 (23):
Pfn2 Ackr3 Smad2 Ercc6 Tcf7l2 C1s Vopp1 Zfp148 Pdzrn4 Taf7 Tsen34 Nab1 Ppm1d Tipin Fgg Evi5 Mmgt1 Eml4 Tox3 Rnf11 Mycn Zranb2 Nup35

Transcript models since retired from RefSeq, score 80 or more (1):
- NM_001024787

microRNA: rno-miR-3589
